Organism: Homo sapiens
Source: Harmonizome dataset HMDB Metabolites of Enzymes
Set type: metabolite
Association: protein-metabolite associations by manual literature curation
Measurement: association by literature curation

Genes (34):
- APOA1 (apolipoprotein A1)
- APOA4 (apolipoprotein A4)
- APOA5 (apolipoprotein A5)
- APOB (apolipoprotein B)
- APOC3 (apolipoprotein C3)
- APOE (apolipoprotein E)
- CD36 (CD36 molecule (CD36 blood group))
- CEL (carboxyl ester lipase)
- CES1 (carboxylesterase 1)
- CETP (cholesteryl ester transfer protein)
- CPT1A (carnitine palmitoyltransferase 1A)
- CPT1B (carnitine palmitoyltransferase 1B)
- CPT2 (carnitine palmitoyltransferase 2)
- DGAT1 (diacylglycerol O-acyltransferase 1)
- DGAT2 (diacylglycerol O-acyltransferase 2)
- LIPA (lipase A, lysosomal acid type)
- LIPC (lipase C, hepatic type)
- LIPE (lipase E, hormone sensitive type)
- LIPF (lipase F, gastric type)
- LIPG (lipase G, endothelial type)
- LPL (lipoprotein lipase)
- MGLL (monoglyceride lipase)
- MOGAT1 (monoacylglycerol O-acyltransferase 1)
- MOGAT2 (monoacylglycerol O-acyltransferase 2)
- MOGAT3 (monoacylglycerol O-acyltransferase 3)
- MTTP (microsomal triglyceride transfer protein)
- P4HB (prolyl 4-hydroxylase subunit beta)
- PLB1 (phospholipase B1)
- PNLIP (pancreatic lipase)
- PNLIPRP1 (pancreatic lipase related protein 1)
- PNLIPRP2 (pancreatic lipase related protein 2 (gene/pseudogene))
- PNPLA3 (patatin like domain 3, 1-acylglycerol-3-phosphate O-acyltransferase)
- PNPLA4 (patatin like domain 4, phospholipase and triacylglycerol lipase)
- SLC27A1 (solute carrier family 27 member 1)

Set: TG(14:0/20:1(11Z)/20:2n6)
Link: http://www.hmdb.ca/metabolites/HMDB42408
